# protein-tRNA adaptor activity

Organism: Schizosaccharomyces pombe
Source: Gene Ontology annotations
Aspect: molecular function
Evidence codes: IBA biological aspect of ancestor; IMP mutant phenotype; TAS traceable author statement

The binding activity of a protein that brings together another protein and a tRNA, permitting those molecules to function in a coordinated way.

Genes annotated directly (2):
- tif211 (translation initiation factor eIF2 subunit alpha): enables, TAS PMID:31048492
- tan1 (tRNA acetyltransferase): enables, IMP (has input nat10; has input SPOM_SPATRNALEU.03) PMID:38295128; IMP (has input nat10; has input SO:0000269) PMID:38295128; IBA

Identifier: GO:0180014
Parent terms: is a protein-RNA adaptor activity
